Organism: Schizosaccharomyces pombe
Source: Gene Ontology annotations
Aspect: biological process
Further genes annotated only to more specific terms: 315
Evidence codes: IBA biological aspect of ancestor; IEA electronic annotation

Genes annotated directly (2):
- vps36 (ESCRT-II subunit protein VPS36): involved in, IEA
- vps5 (retromer complex subunit Vps5): involved in, IEA

Genes annotated directly: involved in, IBA (15):
ist1, rad24, rad25, sip1, spd1, spd2, spn1, spn2, spn3, spn4, spn5, spn6, spn7, SPOM_SPAC23G3.05C, SPOM_SPAC926.06C

GO term: intracellular protein localization
Any process in which a protein is transported to, or maintained in, a specific location.
Identifier: GO:0008104
Synonyms: cellular protein localisation; cellular protein localization; protein localisation
Parent terms: is a macromolecule localization
Child terms with annotated genes: intracellular protein transport (226); protein transport (255); protein import into peroxisome matrix, docking (3); protein localization to organelle (191); protein localization to phagophore assembly site (6); maintenance of protein location (8); protein insertion into membrane (47); protein localization to membrane (41); protein localization to cell division site (5); protein localization to cell tip (4); protein localization to cell periphery (29)
